Organism: Homo sapiens
Source: TransmiR v3, literature

Activated microRNAs (1):
- hsa-mir-135a-2: PMID 27502145

Transcription factor: LMX1A (LIM homeobox transcription factor 1 alpha)
